Organism: Mus musculus
Source: Gene Ontology annotations
Aspect: biological process
Evidence codes: IEA electronic annotation; IMP mutant phenotype; ISO sequence orthology; ISS sequence or structural similarity

Genes annotated directly (5):
- Bcl11b (B cell leukemia/lymphoma 11B): acts upstream of or within, IMP (regulates keratinocyte proliferation) PMID:19092943
- Ovol2 (ovo like zinc finger 2): involved in, IMP PMID:19700410; IEA; ISO
- Ovol3 (ovo like zinc finger 3): involved in, IEA
- Prkd1 (protein kinase D1): involved in, IMP PMID:20463010
- Yap1 (yes-associated protein 1): acts upstream of or within, IMP (regulates keratinocyte proliferation) PMID:18369314

Genes annotated directly: involved in, ISS; IEA; ISO (4):
- Zfp36l1 (zinc finger protein 36, C3H type-like 1)
- Srsf6 (serine and arginine-rich splicing factor 6)
- Zfp36 (zinc finger protein 36)
- Gpr15lg (G protein coupled receptor 15 ligand)

Further genes annotated to more specific terms (31):
- Cask (calcium/calmodulin dependent serine protein kinase)
- Cd109 (CD109 antigen)
- Cdh3 (cadherin 3)
- Ctsl (cathepsin L)
- Efnb2 (ephrin B2)
- Eppk1 (epiplakin 1)
- Extl3 (exostosin-like glycosyltransferase 3)
- Fgf10 (fibroblast growth factor 10)
- Fgf7 (fibroblast growth factor 7)
- Fgfr2 (fibroblast growth factor receptor 2)
- Has2 (hyaluronan synthase 2)
- Il17a (interleukin 17A)
- Intu (inturned planar cell polarity protein)
- Kdf1
- Klf9 (Kruppel-like transcription factor 9)
- Lrg1 (leucine-rich alpha-2-glycoprotein 1)
- Mdk (midkine)
- Med1 (mediator complex subunit 1)
- Notch2 (notch 2)
- Ptprk (protein tyrosine phosphatase receptor type K)
- Reg3a (regenerating islet-derived 3 alpha)
- Reg3g (regenerating islet-derived 3 gamma)
- Sfn (stratifin)
- Slurp1 (secreted Ly6/Plaur domain containing 1)
- Snai2 (snail family zinc finger 2)
- Stxbp4 (syntaxin binding protein 4)
- Tgm1 (transglutaminase 1, K polypeptide)
- Tincr (TINCR ubiquitin domain containing)
- Trp63 (transformation related protein 63)
- Twist2 (twist basic helix-loop-helix transcription factor 2)
- Vdr (vitamin D (1,25-dihydroxyvitamin D3) receptor)

GO term: regulation of keratinocyte proliferation
Any process that modulates the rate, frequency or extent of keratinocyte proliferation. Keratinocyte proliferation is the multiplication or reproduction of keratinocytes, resulting in the expansion of a cell population.
Identifier: GO:0010837
Parent terms: is a regulation of epithelial cell proliferation
Regulates: regulates keratinocyte proliferation
Child terms with annotated genes: positive regulation of keratinocyte proliferation (17); negative regulation of keratinocyte proliferation (15)
